tumor necrosis factor-mediated signaling pathway
Xenopus tropicalis, Gene Ontology annotations

The series of molecular signals initiated by tumor necrosis factor binding to its receptor on the surface of a cell, and ending with the regulation of a downstream cellular process, e.g. transcription.

Identifier: GO:0033209
Synonyms: tumor necrosis factor-mediated signalling pathway
Parent terms: is a cytokine-mediated signaling pathway; part of cellular response to tumor necrosis factor
Aspect: biological process
Evidence codes: IBA biological aspect of ancestor; IEA electronic annotation

Genes annotated directly (2):
- traf2 (TNF receptor associated factor 2): acts upstream of or within, IEA | involved in, IBA
- traf3 (TNF receptor associated factor 3): acts upstream of or within, IEA

Genes annotated directly: involved in, IBA (6):
- tnfrsf11a (tumor necrosis factor receptor superfamily member 11a)
- commd7 (COMM domain containing 7)
- nsmaf (neutral sphingomyelinase activation associated factor)
- ikbkb (inhibitor of kappa light polypeptide gene enhancer in B-cells, kinase beta)
- chuk (component of inhibitor of nuclear factor kappa B kinase complex)
- traf1 (TNF receptor associated factor 1)
